Organism: Homo sapiens
Source: Orphanet rare diseases and associated genes

Associated genes (1):
- SLC19A2 (solute carrier family 19 member 2): disease-causing germline mutation(s)

Disease: Thiamine-responsive megaloblastic anemia syndrome
Thiamine-responsive megaloblastic anemia (TRMA) is characterized by a triad of megaloblastic anemia, non-type I diabetes mellitus, and sensorineural deafness.
Identifier: ORPHA:49827
Parent terms: is a Rare syndromic genetic deafness; is a Disorder of thiamine metabolism and transport; is a Rare genetic diabetes mellitus; is a Constitutional sideroblastic anemia; is a Vitamin B12- and folate-independent constitutional megaloblastic anemia; is a Other rare diabetes mellitus
